Organism: Rattus norvegicus
Source: Rat Genome Database, Mammalian Phenotype annotations

Genes whose perturbation gives this phenotype (3):
- Gla (galactosidase, alpha): PMID:29979634
- Apoa4 (apolipoprotein A4): PMID:31303888
- Gck (glucokinase): PMID:10512368

Further genes annotated to more specific terms (4):
Gja8, Cfb, Tbc1d1, Abcc8

Phenotype: decreased circulating glucose level
less than the normal concentration in the blood of this major monosaccharide of the body; it is an important energy source
Identifier: MP:0005560
Synonyms: reduced circulating glucose level
Parent terms: is a abnormal circulating glucose level
Child terms with annotated genes: decreased fasting circulating glucose level (4)
